Organism: Gallus gallus
Source: Gene Ontology annotations
Aspect: molecular function
Evidence codes: IBA biological aspect of ancestor; IEA electronic annotation

Genes annotated directly (2):
- A0A8V1AH72: enables, IBA; IEA
- PANK3 (pantothenate kinase 3): enables, IEA

GO term: acetyl-CoA binding
Binding to acetyl-CoA, an acyl-CoA having acetyl as its S-acetyl component.
Identifier: GO:1905502
Synonyms: acetyl-coenzyme A binding
Parent terms: is a acyl-CoA binding
